Relations of Homo sapiens H1-6 in curated interaction databases, through Pathway Commons

H1-6 interacts with ADAR (IntAct) [PMID 22810585]; ANLN (BioGRID) [PMID 31586073]; BHLHA15 (IntAct/BioGRID) [PMID 28514442, 33961781]; BRIX1 (IntAct/BioGRID) [PMID 28514442, 33961781]; BUD13 (IntAct/BioGRID) [PMID 28514442, 33961781]; CCDC137 (IntAct/BioGRID) [PMID 28514442, 33961781]; CENPB (IntAct/BioGRID) [PMID 24981860]; CHERP (IntAct/BioGRID) [PMID 28514442]; CHMP4B (BioGRID) [PMID 31586073]; CIT (BioGRID) [PMID 31586073]; CMSS1 (IntAct/BioGRID) [PMID 28514442, 33961781]; DDX10 (IntAct/BioGRID) [PMID 28514442]; DDX21 (IntAct/BioGRID) [PMID 28514442]; DDX27 (IntAct/BioGRID) [PMID 28514442, 33961781]; DDX52 (IntAct/BioGRID) [PMID 28514442]; DDX54 (IntAct/BioGRID) [PMID 28514442, 33961781]; DDX56 (IntAct/BioGRID) [PMID 28514442]; DHX57 (IntAct/BioGRID) [PMID 28514442, 33961781]; DHX8 (IntAct/BioGRID) [PMID 28514442, 33961781]; DKC1 (IntAct/BioGRID) [PMID 28514442, 33961781]; DMAP1 (IntAct/BioGRID) [PMID 24981860]; EBNA1BP2 (BioGRID) [PMID 33961781]; ECT2 (BioGRID) [PMID 31586073]; ELAVL2 (IntAct/BioGRID) [PMID 28514442, 33961781]; FAM120A (BioGRID) [PMID 33961781].
H1-6 interacts with FARS2 (IntAct/BioGRID) [PMID 28514442, 33961781]; FAU (BioGRID) [PMID 33961781]; FBP1 (BioGRID) [PMID 32041737]; FGF8 (IntAct/BioGRID) [PMID 28514442, 33961781]; FGFBP1 (BioGRID) [PMID 33961781]; FYTTD1 (BioGRID) [PMID 33961781]; GNL2 (IntAct/BioGRID) [PMID 28514442, 33961781]; GPATCH11 (IntAct/BioGRID) [PMID 28514442]; GSK3B (IntAct) [PMID 17353931]; GTPBP4 (IntAct/BioGRID) [PMID 28514442, 33961781]; GZF1 (BioGRID) [PMID 33961781]; H1-1 (BioGRID) [PMID 33961781]; H1-3 (BioGRID) [PMID 33961781]; H1-4 (IntAct/BioGRID) [PMID 28514442, 33961781]; H1-5 (BioGRID) [PMID 33961781]; H1-8 (BioGRID) [PMID 33961781]; H2AB2 (BioGRID) [PMID 33961781]; H2AB3 (BioGRID) [PMID 33961781]; H2AC11 (BioGRID) [PMID 33961781]; H2AC13 (BioGRID) [PMID 33961781]; H2AC15 (BioGRID) [PMID 33961781]; H2AC16 (BioGRID) [PMID 33961781]; H2AC17 (BioGRID) [PMID 33961781]; H2AC20 (BioGRID) [PMID 33961781]; H2AC21 (IntAct/BioGRID) [PMID 28514442].
H1-6 interacts with H2AC4 (BioGRID) [PMID 33961781]; H2AC8 (BioGRID) [PMID 33961781]; H2AX (IntAct/BioGRID) [PMID 28514442, 33961781]; H2BC1 (IntAct/BioGRID) [PMID 26186194, 28514442, 33961781]; H2BC10 (BioGRID) [PMID 33961781]; H2BC14 (IntAct/BioGRID) [PMID 30021884]; H2BC15 (IntAct/BioGRID) [PMID 30021884]; H2BC21 (IntAct/BioGRID) [PMID 30021884]; H2BC26 (BioGRID) [PMID 33961781]; H2BC4 (BioGRID) [PMID 33961781]; H2BC6 (BioGRID) [PMID 33961781]; H2BC7 (BioGRID) [PMID 33961781]; H2BC8 (BioGRID) [PMID 33961781]; H2BC9 (IntAct/BioGRID) [PMID 30021884]; H3-3A (BioGRID) [PMID 33961781]; H3-3B (BioGRID) [PMID 33961781]; H3C1 (BioGRID) [PMID 33961781]; H3C10 (BioGRID) [PMID 33961781]; H3C11 (BioGRID) [PMID 33961781]; H3C12 (BioGRID) [PMID 33961781]; H3C2 (BioGRID) [PMID 33961781]; H3C3 (BioGRID) [PMID 33961781]; H3C4 (BioGRID) [PMID 33961781]; H3C6 (BioGRID) [PMID 33961781]; H3C7 (BioGRID) [PMID 33961781].
H1-6 interacts with H3C8 (BioGRID) [PMID 33961781]; H4C1 (BioGRID) [PMID 30804502]; H4C11 (BioGRID) [PMID 30804502]; H4C12 (BioGRID) [PMID 30804502]; H4C13 (BioGRID) [PMID 30804502]; H4C14 (BioGRID) [PMID 30804502]; H4C15 (BioGRID) [PMID 30804502]; H4C16 (BioGRID) [PMID 30804502]; H4C2 (BioGRID) [PMID 30804502]; H4C3 (BioGRID) [PMID 30804502]; H4C4 (BioGRID) [PMID 30804502]; H4C5 (BioGRID) [PMID 30804502]; H4C6 (BioGRID) [PMID 30804502]; H4C8 (BioGRID) [PMID 30804502]; H4C9 (BioGRID) [PMID 30804502]; HEXIM1 (BioGRID) [PMID 29845934]; HP1BP3 (BioGRID) [PMID 33961781]; IRAK4 (BioGRID) [PMID 15927069]; KIF14 (BioGRID) [PMID 31586073]; KIF20A (BioGRID) [PMID 31586073]; KIF23 (BioGRID) [PMID 31586073]; KRI1 (IntAct/BioGRID) [PMID 28514442, 33961781]; KRR1 (IntAct/BioGRID) [PMID 28514442, 33961781]; LARP4B (BioGRID) [PMID 33961781]; LARP7 (BioGRID) [PMID 29845934, 33961781].
H1-6 interacts with LIN28A (BioGRID) [PMID 33961781]; LIN28B (BioGRID) [PMID 33961781]; LLPH (BioGRID) [PMID 33961781]; LUCAT1 (BioGRID) [PMID 30690837]; LYAR (BioGRID) [PMID 33961781]; MAGEB2 (BioGRID) [PMID 33961781]; MBD4 (BioGRID) [PMID 31476572]; MCM2 (BioGRID) [PMID 25963833]; MECP2 (IntAct/BioGRID) [PMID 28514442, 33961781]; MEPCE (BioGRID) [PMID 29845934]; MOV10 (IntAct/BioGRID) [PMID 28514442]; MPHOSPH10 (IntAct/BioGRID) [PMID 28514442]; MRPL18 (IntAct/BioGRID) [PMID 24981860]; MRPL19 (IntAct/BioGRID) [PMID 24981860]; MRPL20 (IntAct/BioGRID) [PMID 24981860]; MRPL27 (IntAct/BioGRID) [PMID 24981860]; MRPL3 (IntAct/BioGRID) [PMID 24981860]; MRPL35 (BioGRID) [PMID 33961781]; MRPL39 (IntAct/BioGRID) [PMID 24981860]; MRPL4 (IntAct/BioGRID) [PMID 24981860]; MRPL42 (BioGRID) [PMID 33961781]; MRPL43 (IntAct/BioGRID) [PMID 24981860]; MRPL44 (IntAct/BioGRID) [PMID 24981860]; MRPL48 (BioGRID) [PMID 33961781]; MRPL9 (BioGRID) [PMID 33961781].
H1-6 interacts with MRPS18A (IntAct/BioGRID) [PMID 24981860]; MYBBP1A (BioGRID) [PMID 33961781]; MYC (BioGRID) [PMID 35013218]; MYCN (BioGRID) [PMID 35013218]; NAP1L4 (IntAct/BioGRID) [PMID 24981860]; NAT10 (IntAct/BioGRID) [PMID 28514442, 33961781]; NEIL1 (BioGRID) [PMID 33961781]; NGDN (IntAct/BioGRID) [PMID 28514442, 33961781]; NKAP (IntAct/BioGRID) [PMID 28514442]; NKRF (BioGRID) [PMID 33961781]; NOC2L (IntAct/BioGRID) [PMID 24981860]; NOC4L (IntAct/BioGRID) [PMID 28514442, 33961781]; NOL12 (IntAct/BioGRID) [PMID 28514442]; NPDC1 (IntAct/BioGRID) [PMID 26186194, 28514442, 33961781]; NPM3 (BioGRID) [PMID 33961781]; NR2C2 (BioGRID) [PMID 30463901]; NUP42 (BioGRID) [PMID 33961781]; NVL (BioGRID) [PMID 33961781]; PNMA8A (BioGRID) [PMID 33961781]; POU5F1 (BioGRID) [PMID 21151833]; PRC1 (BioGRID) [PMID 31586073]; PRDM10 (IntAct/BioGRID) [PMID 28514442]; PRKCA (BioGRID) [PMID 15927069]; PRKN (BioGRID) [PMID 35509820]; PRP4K (IntAct/BioGRID) [PMID 28514442, 33961781].
H1-6 interacts with PUM3 (IntAct/BioGRID) [PMID 28514442, 33961781]; PURB (IntAct/BioGRID) [PMID 28514442, 33961781]; PXN (BIND) [PMID 15163412]; RANGAP1 (IntAct/BioGRID) [PMID 24981860]; RBM19 (IntAct/BioGRID) [PMID 28514442, 33961781]; RBM34 (BioGRID) [PMID 33961781]; RBMS2 (BioGRID) [PMID 33961781]; RBX1 (BioGRID) [PMID 30349055]; REXO4 (BioGRID) [PMID 33961781]; RIPK1 (IntAct/BioGRID) [PMID 32707033]; RPF2 (IntAct/BioGRID) [PMID 28514442]; RPL10A (IntAct/BioGRID) [PMID 28514442]; RPL11 (BioGRID) [PMID 33961781]; RPL14 (BioGRID) [PMID 33961781]; RPL23AP32 (BioGRID) [PMID 33961781]; RPL26L1 (IntAct/BioGRID) [PMID 28514442, 33961781]; RPL3 (BioGRID) [PMID 33961781]; RPL30 (IntAct/BioGRID) [PMID 28514442, 33961781]; RPL31 (BioGRID) [PMID 33961781]; RPL36AL (IntAct/BioGRID) [PMID 28514442, 33961781]; RPL6 (BioGRID) [PMID 33961781]; RPL7A (BioGRID) [PMID 33961781]; RPS10 (IntAct/BioGRID) [PMID 28514442, 33961781]; RPS15 (IntAct/BioGRID) [PMID 28514442]; RPS19 (BioGRID) [PMID 33961781].
H1-6 interacts with RPS2 (BioGRID) [PMID 33961781]; RPS24 (BioGRID) [PMID 33961781]; RPS3 (IntAct/BioGRID) [PMID 28514442]; RPS3A (IntAct/BioGRID) [PMID 28514442]; RPS5 (IntAct/BioGRID) [PMID 28514442, 33961781]; RRP12 (IntAct/BioGRID) [PMID 28514442, 33961781]; RRP8 (IntAct/BioGRID) [PMID 28514442]; RRS1 (IntAct/BioGRID) [PMID 28514442, 33961781]; RSBN1 (IntAct/BioGRID) [PMID 28514442, 33961781]; RSL1D1 (BioGRID) [PMID 33961781]; SCAF1 (IntAct/BioGRID) [PMID 28514442, 33961781]; SET (IntAct/BioGRID) [PMID 24981860]; SF3B2 (BioGRID) [PMID 33961781]; SLFN11 (BioGRID) [PMID 33863777]; SNRPA1 (IntAct/BioGRID) [PMID 24981860]; SPOUT1 (IntAct/BioGRID) [PMID 28514442]; SRCAP (IntAct/BioGRID) [PMID 24981860]; SREK1 (IntAct/BioGRID) [PMID 28514442, 33961781]; SRP14 (BioGRID) [PMID 33961781]; SRPK3 (BioGRID) [PMID 33961781]; SRRM1 (IntAct/BioGRID) [PMID 28514442, 33961781]; SRSF1 (BioGRID) [PMID 33961781]; SRSF10 (IntAct/BioGRID) [PMID 24981860]; SRSF12 (IntAct/BioGRID) [PMID 28514442, 33961781]; SRSF6 (BioGRID) [PMID 33961781].
H1-6 interacts with SRSF9 (IntAct/BioGRID) [PMID 24981860]; THAP3 (BioGRID) [PMID 33961781]; TOE1 (IntAct/BioGRID) [PMID 28514442, 33961781]; TP53BP1 (IntAct/BioGRID) [PMID 24981860]; TPM2 (IntAct/BioGRID) [PMID 28514442]; TRA2A (IntAct/BioGRID) [PMID 24981860]; TRA2B (IntAct/BioGRID) [PMID 24981860]; TRIM25 (IntAct) [PMID 22810585]; TSC22D1 (IntAct) [PMID 34681573]; TTF1 (IntAct/BioGRID) [PMID 28514442, 33961781]; TUBA8 (IntAct/BioGRID) [PMID 28514442, 33961781]; U2SURP (IntAct/BioGRID) [PMID 28514442, 33961781]; UBASH3B (IntAct/BioGRID) [PMID 24189400]; UPF1 (IntAct/BioGRID) [PMID 28514442]; USP34 (IntAct/BioGRID) [PMID 24981860]; UTP23 (IntAct/BioGRID) [PMID 28514442]; UTP25 (IntAct/BioGRID) [PMID 24981860]; WDR18 (IntAct/BioGRID) [PMID 24981860]; WDR43 (IntAct/BioGRID) [PMID 24981860]; WDR46 (BioGRID) [PMID 28514442, 33961781]; WDR5 (BioGRID) [PMID 33022573]; WWP1 (BioGRID) [PMID 35264565]; YBX1 (BioGRID) [PMID 33961781]; YBX2 (IntAct/BioGRID) [PMID 28514442, 33961781]; YPEL5 (IntAct/BioGRID) [PMID 24981860].
H1-6 interacts with YTHDC1 (IntAct/BioGRID) [PMID 28514442, 33961781]; YWHAQ (BioGRID) [PMID 20618440]; YWHAZ (IntAct) [PMID 20618440]; ZBTB47 (BioGRID) [PMID 33961781]; ZC3H8 (IntAct/BioGRID) [PMID 28514442, 33961781]; ZC3HAV1 (IntAct/BioGRID) [PMID 28514442, 33961781]; ZCCHC17 (IntAct/BioGRID) [PMID 28514442, 33961781]; ZCCHC7 (IntAct/BioGRID) [PMID 28514442, 33961781]; ZCCHC9 (IntAct/BioGRID) [PMID 28514442]; ZCRB1 (IntAct/BioGRID) [PMID 28514442, 33961781]; ZNF460 (BioGRID) [PMID 33961781]; ZNF467 (BioGRID) [PMID 33961781]; ZNF668 (IntAct/BioGRID) [PMID 28514442, 33961781]; ZNF71 (IntAct/BioGRID) [PMID 28514442, 33961781]; ZNF724 (IntAct/BioGRID) [PMID 28514442, 33961781]; ZNF771 (IntAct/BioGRID) [PMID 28514442, 33961781]; ZNF92 (IntAct/BioGRID) [PMID 28514442, 33961781].